Organism: Mus musculus
Source: miEAA, miRTarBase mature

microRNAs (3):
mmu-miR-124-3p, mmu-miR-190a-5p, mmu-miR-324-3p

microRNA set: Tln1
